regulation of endocytic recycling
Caenorhabditis elegans, Gene Ontology annotations

Any process that modulates the frequency, rate or extent of endocytic recycling.

Identifier: GO:2001135
Parent terms: is a regulation of intracellular transport; is a regulation of vesicle-mediated transport
Regulates: regulates endocytic recycling
Child terms with annotated genes: regulation of endosome to plasma membrane protein transport (3); negative regulation of endocytic recycling (1); positive regulation of endocytic recycling (5)
Aspect: biological process
Evidence codes: IBA biological aspect of ancestor

Genes annotated directly (1):
- sac-2 (Inositol phosphatase domain-containing protein;SAC domain-containing protein): involved in, IBA

Further genes annotated to more specific terms (7):
arf-6, ccm-3, cnt-1, F41H10.4, gck-1, mrck-1, rga-1
